Root hair tip
Homo sapiens, Enrichr library Jensen COMPARTMENTS

Set type: proteins located in a subcellular compartment
Resource: http://compartments.jensenlab.org/

Genes (15):
ATN1, C4BPA, CCDC80, ENTPD1, IRF6, ITGA2, NIN, NSF, NUP85, PRPF3, SYMPK, TCF20, WAS, WDR1, WDTC1
